Organism: Mus musculus
Source: Gene Ontology annotations
Aspect: biological process
Evidence codes: EXP inferred from experiment; IBA biological aspect of ancestor; IDA direct assay; IEA electronic annotation; IEP expression pattern; IMP mutant phenotype; ISO sequence orthology; ISS sequence or structural similarity

Genes annotated directly (28):
- Chd4 (chromodomain helicase DNA binding protein 4): involved in, ISO; IEA
- Chrnb2 (cholinergic receptor nicotinic beta 2 subunit): acts upstream of or within, IMP PMID:17301182
- Crtac1 (cartilage acidic protein 1): involved in, IDA (occurs in glutamatergic synapse; occurs in hippocampal formation) PMID:33658590; IMP (occurs in glutamatergic synapse; occurs in hippocampal formation) PMID:33658590
- Ctnnb1 (catenin beta 1): involved in, IDA (occurs in glutamatergic synapse; occurs in neocortex) PMID:28641114; IMP (occurs in glutamatergic synapse; occurs in neocortex) PMID:28641114
- Ephb2 (Eph receptor B2): involved in, EXP (occurs in glutamatergic synapse; occurs in neocortex) PMID:17122040; IDA (occurs in glutamatergic synapse; occurs in neocortex) PMID:17122040; IMP (occurs in glutamatergic synapse; occurs in neocortex) PMID:17122040
- Ghsr (growth hormone secretagogue receptor): acts upstream of or within, IMP PMID:17060947
- Grid2 (glutamate receptor, ionotropic, delta 2): involved in, IEA
- Grin1 (glutamate receptor, ionotropic, NMDA1 (zeta 1)): acts upstream of or within, IMP PMID:12657691
- Icam5 (intercellular adhesion molecule 5, telencephalin): involved in, IDA (occurs in glutamatergic synapse; occurs in hippocampal formation) PMID:23015592; IMP (occurs in glutamatergic synapse; occurs in hippocampal formation) PMID:23015592
- L1cam (L1 cell adhesion molecule): involved in, IDA (occurs in GABA-ergic synapse; occurs in neocortex) PMID:30846310; IMP (occurs in GABA-ergic synapse; occurs in neocortex) PMID:30846310
- Lrrtm4 (leucine rich repeat transmembrane neuronal 4): involved in, IDA (occurs in glutamatergic synapse; occurs in neocortex) PMID:23911103; IDA (occurs in glutamatergic synapse; occurs in hippocampal formation) PMID:23911103; IMP (occurs in glutamatergic synapse; occurs in neocortex) PMID:23911103; IMP (occurs in glutamatergic synapse; occurs in hippocampal formation) PMID:23911103
- Mef2c (myocyte enhancer factor 2C): involved in, IMP (occurs in dentate gyrus of hippocampal formation) PMID:18599438
- Nectin1 (nectin cell adhesion molecule 1): involved in, ISO; IEA
- Negr1 (neuronal growth regulator 1): involved in, IBA; ISO; IEA
- Ntn1 (netrin 1): involved in, EXP (occurs in cerebral cortex) PMID:24174661; IDA (occurs in cerebral cortex) PMID:24174661; IMP (occurs in cerebral cortex) PMID:24174661
- Ogt (O-linked N-acetylglucosamine (GlcNAc) transferase (UDP-N-acetylglucosamine:polypeptide-N-acetylglucosaminyl transferase)): involved in, IDA (occurs in glutamatergic synapse; occurs in cerebral cortex) PMID:28143929; IDA (occurs in glutamatergic synapse; occurs in hippocampal formation) PMID:28143929; IEP (occurs in glutamatergic synapse; occurs in cerebral cortex) PMID:28143929; IEP (occurs in glutamatergic synapse; occurs in hippocampal formation) PMID:28143929; 2 more
- Pdlim5 (PDZ and LIM domain 5): involved in, ISS; ISO
- Podxl (podocalyxin-like): involved in, IDA (occurs in hippocampal formation) PMID:20706633; IMP (occurs in hippocampal formation) PMID:20706633
- Rab17 (RAB17, member RAS oncogene family): involved in, IMP PMID:22291024
- Rap2a (RAS related protein 2a): involved in, IEA; ISO
- Rtn4r (reticulon 4 receptor): involved in, IDA (occurs in glutamatergic synapse; occurs in cerebral cortex) PMID:26838771; IDA (occurs in glutamatergic synapse; occurs in forebrain) PMID:26838771; IMP (occurs in glutamatergic synapse; occurs in cerebral cortex) PMID:26838771; IMP (occurs in glutamatergic synapse; occurs in forebrain) PMID:26838771
- Sdc2 (syndecan 2): involved in, IBA; ISO
- Sema4d (sema domain, immunoglobulin domain (Ig), transmembrane domain (TM) and short cytoplasmic domain, (semaphorin) 4D): involved in, IDA (occurs in GABA-ergic synapse; occurs in hippocampal formation) PMID:24036351; IMP (occurs in GABA-ergic synapse; occurs in hippocampal formation) PMID:24036351
- Setd5 (SET domain containing 5): involved in, IMP PMID:31515109
- Srcin1 (SRC kinase signaling inhibitor 1): involved in, IDA (occurs in glutamatergic synapse; occurs in neocortex) PMID:28641114; IMP (occurs in glutamatergic synapse; occurs in neocortex) PMID:28641114
- Srgap2 (SLIT-ROBO Rho GTPase activating protein 2): involved in, IDA (occurs in glutamatergic synapse; occurs in cerebral cortex) PMID:22559944; IMP (occurs in glutamatergic synapse; occurs in cerebral cortex) PMID:22559944; IBA
- Srpx2 (sushi-repeat-containing protein, X-linked 2): involved in, ISO; IEA
- Vldlr (very low density lipoprotein receptor): involved in, IDA PMID:25644714; IMP PMID:25644714

Genes annotated directly: involved in, ISO (6):
Dnm3, Clstn3, Exoc7, Ppp1r9a, Nrg2, Elavl2

Genes annotated directly: involved in, IBA (8):
Arhgap4, Ccdc141, Iglon5, Lsamp, Ntm, Opcml, Srgap1, Srgap3

Further genes annotated to more specific terms (168):
Abi3, Abi3bp, Actr3, Adgrl1, Adnp, Afdn, Agrn, App, Arf6, Arhgap12, Arhgap32, Arhgap33, Arhgef15, Asic1, Asic2, Bdnf, Bhlhb9, Carmil3, Caskin1, Cbln1, Cbln2, Cc2d1a, Cdkl5, Clstn1, Clstn2,
Colq, Cpeb3, Cript, Crmp1, Cux2, Cyfip2, Dclk1, Dcx, Dkk1, Dlg4, Dlg5, Dock1, Dock10, Dock4, Dpysl2, Eef2k, Efna5, Efnb3, Eif4g1, Elmo1, Epha7, Ephb1, Ephb3, Fam107a, Farp1,
Fgfr1, Flrt2, Fzd1, Ghrl, Gna13, Gpc4, Gsk3b, Htr4, Igsf11, Il1rap, Il1rapl1, Il1rapl2, Iqgap1, Iqsec1, Iqsec2, Lats1, Lhfpl4, Lin7a, Lin7b, Lin7c, Lrfn1, Lrfn3, Lrfn4, Lrfn5, Lrp4,
Lrrc4b, Lrrc4c, Lrrn1, Lrrn3, Lrrtm1, Lrrtm2, Lrrtm3, Lrtm1, Lrtm2, Lzts1, Lzts3, Map1b, Mark1, Mdga1, Mdga2, Musk, Mycbp2, Nae1, Nckipsd, Nectin3, Nedd8, Neurl1a, Nlgn1, Nlgn2, Nlgn3,
Nrg1, Nrxn1, Nrxn2, Ntng2, Ntrk3, Numb, Numbl, Oxt, Oxtr, Palm, Pcdh7, Pdzd11, Pik3r1, Ppp1r9b, Prickle1, Prickle2, Prkca, Psd, Ptk2, Ptk2b, Ptpn1, Ptpn13, Ptprd, Ptprs, Pum2,
Rac1, Rac3, Rhoa, Rhog, Robo1, Rtn4, S1pr2, Samd4, Sema4a, Sema4c, Senp1, Sigmar1, Sipa1l1, Six1, Six4, Slc12a5, Slit1, Slit2, Slitrk1, Slitrk2, Slitrk3, Slitrk4, Slitrk5, Slitrk6, Snca,
St8sia2, Stau2, Syndig1, Thbs2, Tlr2, Trim47, Ube2m, Ube2v2, Ube3b, Usp9x, Vps35, Vstm5, Wnt3a, Wnt5a, Wnt7a, Xlr3b, Xlr4b, Zdhhc8

GO term: regulation of synapse assembly
Any process that modulates the frequency, rate or extent of synapse assembly, the aggregation, arrangement and bonding together of a set of components to form a synapse.
Identifier: GO:0051963
Synonyms: regulation of synapse biogenesis; regulation of synaptogenesis
Parent terms: is a regulation of synapse organization; is a regulation of cell junction assembly
Regulates: regulates synapse assembly
Child terms with annotated genes: regulation of synaptic assembly at neuromuscular junction (11); negative regulation of synapse assembly (15); positive regulation of synapse assembly (64); regulation of postsynapse assembly (63); regulation of excitatory synapse assembly (31); regulation of presynapse assembly (35); regulation of inhibitory synapse assembly (5)
